Set: egln2
Organism: Homo sapiens
Source: Harmonizome dataset GeneRIF Biological Term Annotations
Set type: biological term
Association: gene-biological term associations from literature-supported statements describing functions of genes
Measurement: association by literature curation
egl-9 family hypoxia-inducible factor 2. The hypoxia inducible factor (HIF) is a transcriptional complex that is involved in oxygen homeostasis. At normal oxygen levels, the alpha subunit of HIF is targeted for degration by prolyl hydroxylation. This gene encodes an enzyme responsible for this post-translational modification. Alternative splicing results in multiple transcript variants. Read-through transcription also exists between this gene and the upstream RAB4B (RAB4B, member RAS oncogene family) gene. [provided by RefSeq, Feb 2011] (NCBI Entrez Gene Database, 112398)

Genes (3):
- EGLN2 (egl-9 family hypoxia inducible factor 2)
- MIR205 (microRNA 205)
- CYP2A6 (cytochrome P450 family 2 subfamily A member 6)
